Organism: Saccharomyces cerevisiae S288C
Source: Gene Ontology annotations (part 1 of 2)
Aspect: cellular component
Evidence codes: HDA high-throughput direct assay; IBA biological aspect of ancestor; IC inferred by curator; IDA direct assay; IEA electronic annotation; IEP expression pattern; IMP mutant phenotype; IPI physical interaction; ISS sequence or structural similarity; NAS non-traceable author statement; RCA reviewed computational analysis; TAS traceable author statement

Genes annotated directly (842):
- MRS6: is active in, IBA | located in, HDA PMID:26928762
- YNCN0012C: located in, IC PMID:9023104
- TRR1: is active in, IBA; RCA | located in, IDA PMID:18406344
- HXK1: is active in, IBA; RCA | located in, HDA PMID:14562095
- ACS1: is active in, IBA; RCA | located in, IDA PMID:9711835; IEA
- YNCD0011W: located in, IC PMID:9023104
- TEF2: is active in, HDA PMID:26928762 | located in, HDA PMID:26928762
- PPN1: located in, IDA PMID:17009950
- PEX18: located in, IDA PMID:9864360
- COX17: located in, IDA PMID:9407107
- YGL108C: located in, HDA PMID:26928762; IEA
- YNCE0008C (tRNA-Gln): located in, IDA PMID:15706032
- BTN2: located in, IDA PMID:11053386; IDA PMID:22718905
- HMO1: located in, IDA PMID:22932476
- DAT1: located in, IDA PMID:22932476
- HSP104: is active in, IBA | located in, NAS PMID:20850366; IEA
- YNCF0008C: located in, IC PMID:9023104
- YNCH0016C: located in, IC PMID:9023104
- SNT1: located in, IDA PMID:22932476
- IMT2: located in, IC PMID:9023104
- SLY1: located in, HDA PMID:26928762
- FUN12: located in, HDA PMID:26928762
- YNCE0010W: located in, IC PMID:9023104
- YNCK0004W (tRNA-Leu): located in, IC PMID:9023104
- YNCK0003W: located in, IC PMID:9023104
- NUP133: located in, IDA PMID:22932476
- YNK1: is active in, RCA | located in, IDA PMID:12472466
- DED81: located in, IC PMID:9605503; IEA
- YNCB0006W: located in, IC PMID:9023104
- SLH1 (RNA helicase): is active in, IBA | located in, IEA
- TMT1: is active in, IDA PMID:11695919 | located in, IDA PMID:11695919
- SIW14 (putative tyrosine protein phosphatase SIW14): located in, HDA PMID:26928762
- SOL4 (6-phosphogluconolactonase SOL4): is active in, IBA; RCA | located in, IDA PMID:15454531
- YNCG0018C: located in, IC PMID:9023104
- YNCM0020W: located in, IC PMID:9023104
- SNX3 (Snx3p): located in, IDA PMID:9456318
- GPD1: is active in, IBA; RCA | located in, IDA PMID:15210723; IEA
- PBI2: is active in, IBA | located in, HDA PMID:26928762; IDA PMID:9159115
- HXK2: is active in, IBA; RCA | located in, IDA PMID:11311123; IDA PMID:9563516
- GYP6: located in, HDA PMID:26928762
- SHQ1: located in, IDA PMID:22932476
- YNCK0008W: located in, IC PMID:9023104
- PDR17: located in, IDA PMID:12869188; HDA PMID:26928762
- YNCL0032C: located in, IC PMID:9023104
- CFD1: is active in, IBA | located in, IDA PMID:17401378; TAS
- YNCI0005W: located in, IC PMID:9023104
- YNCD0014C: located in, IDA PMID:15706032
- PDR1: located in, IDA PMID:22932476
- SUP54: located in, IC PMID:9023104
- WTM2: located in, IDA PMID:22932476
- VPS28: is active in, IBA | located in, HDA PMID:26928762
- YAP1802: located in, HDA PMID:26928762
- PFY1: located in, IDA PMID:7592954; IEA
- YNCE0028C: located in, IC PMID:9023104
- YPL088W: located in, IDA PMID:31945465
- CHS5: located in, HDA PMID:26928762
- CSR2: is active in, IBA | located in, HDA PMID:26928762
- ACE2: located in, IDA PMID:15200949; IDA PMID:1730413
- GYP5: located in, IDA PMID:12189143; HDA PMID:26928762
- YNCE0012W: located in, IC PMID:9023104
- RAD53: located in, IDA PMID:22932476
- YNCF0011C: located in, IC PMID:9023104
- YNCD0007C: located in, IC PMID:9023104
- KAP104: located in, IDA PMID:8849456
- FAR11: is active in, IBA | located in, HDA PMID:26928762
- RFC3: located in, IDA PMID:22932476
- SOK2: located in, IDA PMID:22932476
- YTA7: located in, IDA PMID:22932476
- VID24: located in, HDA PMID:26928762
- GCN3: located in, HDA PMID:26928762; IEA
- YNCG0007C: located in, IDA PMID:8915539
- AOS1: located in, IDA PMID:22932476
- YNCL0009C: located in, IDA PMID:15706032
- APL6: located in, HDA PMID:26928762
- YDJ1: is active in, IBA | located in, IDA PMID:1869583; HDA PMID:26928762; IDA PMID:8144572
- HSM3: located in, IDA PMID:19446323
- YNCG0033W: located in, IC PMID:9023104
- CYR1: located in, HDA PMID:26928762
- HDA2: located in, IDA PMID:22932476
- RRT6 (Rrt6p): located in, IDA PMID:40704575
- REF2: located in, IDA PMID:22932476
- GGA1: located in, HDA PMID:26928762
- TSA1: is active in, IBA | located in, IDA PMID:18271751
- SNF7 (ESCRT-III subunit protein SNF7): is active in, IDA PMID:29588378
- ASF1: located in, IDA PMID:22932476
- SSA3: is active in, IBA | located in, IDA PMID:10745074
- PRE7: is active in, IBA | located in, HDA PMID:26928762
- ARC35: located in, IDA PMID:14554195
- YNCD0026W: located in, IDA PMID:8915539
- YNCF0009C: located in, IC PMID:9023104
- NAS6: located in, IDA PMID:19446323
- YNCP0007C: located in, IC PMID:9023104
- MSO1: located in, HDA PMID:26928762
- CCS1 (copper chaperone CCS1): located in, IDA PMID:9295278; IEA
- MLS1 (malate synthase MLS1): is active in, RCA | located in, IDA PMID:11846793; HDA PMID:26928762
- FRQ1: located in, HDA PMID:26928762
- DNM1: located in, IDA PMID:16272155; IEA
- GCD1: located in, HDA PMID:26928762; IEA
- SUF16: located in, IC PMID:9023104
- YNCP0009W (tRNA-Gly): located in, IC PMID:9023104
- YNCL0037W: located in, IC PMID:9023104
- YNCL0039W: located in, IC PMID:9023104
- CTK2: located in, IDA PMID:22932476
- BRO1: located in, HDA PMID:26928762
- EMT5: located in, IC PMID:9023104
- YNCL0036C: located in, IC PMID:9023104
- MVB12: located in, IDA PMID:17145965; HDA PMID:26928762
- PRO1: is active in, IBA; RCA | located in, IDA PMID:25112878
- YNCB0017C: located in, IC PMID:9023104
- SEC18: located in, HDA PMID:26928762
- SNX4: located in, IDA PMID:12048214; HDA PMID:26928762; IEA
- SWA2: located in, HDA PMID:26928762
- GVP36: located in, HDA PMID:26928762
- DIT1 (Dit1p): located in, IDA (part of ascospore-type prospore) PMID:32503197
- YIG1: located in, IDA PMID:16358322
- HEM13: is active in, IDA PMID:3516695; RCA | located in, IDA PMID:3516695
- YNCD0019C: located in, IC PMID:9023104
- YNCK0018C (tRNA-Asp): located in, IC PMID:9023104
- ATG29: located in, HDA PMID:26928762
- PRO2: is active in, RCA | located in, IDA PMID:25112878
- YNCK0017W (tRNA-Arg): located in, IC PMID:9023104
- GCD2: located in, HDA PMID:26928762; IEA
- YAT2: is active in, IBA; RCA | located in, IDA PMID:18427809
- TIP20: located in, HDA PMID:26928762
- COG8: located in, HDA PMID:26928762
- SUF9: located in, IC PMID:9023104
- YNCJ0023C: located in, IC PMID:9023104
- YNCH0002C: located in, IC PMID:9023104
- MSS1: located in, HDA PMID:26928762
- YNCO0021C: located in, IC PMID:9023104
- YHR213W-A: is active in, IDA PMID:40704575
- NPY1: is active in, RCA | located in, HDA PMID:26928762
- YNCL0035C: located in, IC PMID:9023104
- SUP35: located in, HDA PMID:26928762; TAS
- YNCD0005C: located in, IC PMID:9023104
- SET2 (histone methyltransferase SET2): located in, IDA PMID:22932476
- YNCN0010C (tRNA-Thr): located in, IC PMID:9023104
- YNCD0001W: located in, IC PMID:9023104
- PDS5: located in, IDA PMID:22932476
- RIB3: is active in, IBA; RCA | located in, IDA PMID:12595523
- YNCG0029C: located in, IC PMID:9023104
- BIL2: is active in, IDA (existence starts and ends during response to pheromone triggering conjugation with cellular fusion) PMID:38656798 | located in, IDA PMID:33634134
- ATG16: located in, HDA PMID:26928762
- HUR1: is active in, IDA PMID:40704575
- YNCJ0018W: located in, IDA PMID:8915539
- VPS51 (Vps51p): located in, HDA PMID:26928762
- YDL009C: located in, HDA PMID:26928762
- YNCH0005W: located in, IDA PMID:15706032
- SWR1 (chromatin-remodeling protein SWR1): located in, IDA PMID:22932476
- YNCG0009C: located in, IC PMID:9023104
- YNCM0004C: located in, IC PMID:9023104
- APM4: is active in, IBA | located in, HDA PMID:26928762
- YNCD0003W: located in, IC PMID:9023104
- YNCE0018W: located in, IC PMID:9023104
- SUF11: located in, IC PMID:9023104
- YNCM0033C: located in, IC PMID:9023104
- PEX9: is active in, IBA | located in, IDA PMID:27678487
- VTS1: located in, IDA PMID:11445562; IEA
- VPS20: is active in, IDA PMID:29588378 | located in, HDA PMID:26928762
- YNCD0006W: located in, IC PMID:9023104
- YNCG0043C: located in, IC PMID:9023104
- YNCG0005W: located in, IDA PMID:8915539
- ECM15: located in, HDA PMID:26928762
- YNCG0016C: located in, IC PMID:9023104
- FYV5: located in, HDA PMID:26928762
- SUA5 (threonylcarbamoyladenylate synthase): located in, HDA PMID:26928762
- YHB1: located in, IDA PMID:15611069
- SUF2: located in, IC PMID:9023104
- HRI1: located in, HDA PMID:26928762
- YNCB0013W: located in, IC PMID:9023104
- CPR7: is active in, IBA | located in, IPI with CPR6 PMID:10942767
- SHE2: located in, HDA PMID:26928762
- YNCF0014C (tRNA-Lys): located in, IDA PMID:8915539
- DSL1: located in, HDA PMID:26928762
- YNCA0006C: located in, IC PMID:9023104
- PKH1: located in, IDA PMID:12221112
- MEF1 (Mef1p): located in, HDA PMID:26928762
- YNCI0003C: located in, IC PMID:9023104
- ENO2: is active in, RCA | located in, HDA PMID:26928762
- YNCE0029C (tRNA-Ile): located in, IC PMID:9023104
- ATG3: is active in, IBA | located in, IDA PMID:11149920; HDA PMID:26928762
- ALY1 (Aly1p): is active in, IBA | located in, HDA PMID:26928762
- SUP6: located in, IC PMID:9023104
- RNA1: is active in, IBA | located in, IDA PMID:2116418; IDA PMID:8755533
- ARA1: is active in, IDA PMID:9920381; IBA; RCA | located in, IDA PMID:9920381
- CDC25: located in, IDA PMID:18930081
- YNCG0030C: located in, IC PMID:9023104
- EAF5: located in, IDA PMID:22932476
- CDC16: located in, IDA PMID:22932476
- TRX1: is active in, IBA | located in, HDA PMID:26928762; IDA PMID:8603912; IPI with PBI2 PMID:9159115
- SKN7: located in, IDA PMID:22932476
- NPA3: located in, HDA PMID:26928762
- YNCN0017W: located in, IC PMID:9023104
- ACB1: located in, HDA PMID:26928762
- ARG3: is active in, RCA | located in, IDA PMID:205532
- SAK1: located in, HDA PMID:26928762
- ZTA1: is active in, IBA | located in, IEA
- YNCD0024C: located in, IC PMID:9023104
- YNCG0021W: located in, IC PMID:9023104
- YNCD0009W: located in, IDA PMID:15706032
- RNQ1: located in, IDA PMID:11511345
- SOE1: located in, IC PMID:9023104
- THI20: is active in, IBA; RCA | located in, IDA PMID:16850348
- RSP5: is active in, IMP PMID:25344756
- YNCG0042C: located in, IC PMID:9023104
- CAB5: is active in, RCA | located in, HDA PMID:26928762
- YNCM0024W: located in, IC PMID:9023104
- SUP56 (tRNA-Leu): located in, IC PMID:9023104
- SUF1: located in, IC PMID:9023104
- ATX1: is active in, IBA | located in, IDA PMID:9083054
- GPX1: is active in, RCA | located in, HDA PMID:26928762
- LDB19: is active in, IBA | located in, IDA PMID:22118465; HDA PMID:26928762
- GYP7: located in, HDA PMID:26928762
- ALG13: located in, IDA PMID:16100113; HDA PMID:26928762
- YPK1 (serine/threonine protein kinase YPK1): located in, IDA PMID:10825204; IDA PMID:12221112
- YNCJ0006W: located in, IC PMID:9023104
- LEU1: is active in, RCA | located in, IDA PMID:4355481
- FAR7 (Far7p): located in, HDA PMID:26928762
- ARG4: is active in, IBA; RCA | located in, IDA PMID:205532
- YNCO0005W: located in, IC PMID:9023104
- AGE2: located in, HDA PMID:26928762
- CIA1: located in, IDA PMID:16314508; TAS
- PEX7: is active in, IBA | located in, IDA PMID:15545321; IDA PMID:7957058; IEA
- SFH5: is active in, IBA | located in, IDA PMID:12869188; IDA PMID:19477927
- BPH1: located in, IDA PMID:15296494
- YNCP0019W: located in, IC PMID:9023104
- PAU21: located in, HDA PMID:26928762
- YNCL0040W (tRNA-Asp): located in, IC PMID:9023104
- YNCG0040C: located in, IC PMID:9023104
- PUP1: is active in, IBA | located in, HDA PMID:26928762
- KAR4: located in, HDA PMID:26928762
- MPP6: located in, IDA PMID:22932476
- YNCL0007W: located in, IC PMID:9023104
- HYR1: is active in, RCA | located in, HDA PMID:26928762
- ERG12: is active in, IBA; RCA | located in, HDA PMID:26928762; IEA
- MRA1: located in, HDA PMID:26928762
- PRO3: is active in, RCA | located in, IDA PMID:25112878
- YNCB0004W (tRNA-Ile): located in, IC PMID:9023104
- VPS30: located in, HDA PMID:26928762
- POP3: is active in, IBA | located in, IDA PMID:22932476
- SIS1: is active in, IDA PMID:33293525; IBA
- SNF5: located in, IDA PMID:22932476
- AHP1: located in, HDA PMID:26928762
- CST6: located in, IDA PMID:22932476
- VMS1: located in, IDA PMID:21070972
- NUP60: located in, IDA PMID:22932476
- SUP8: located in, IC PMID:9023104
- YNCE0027C: located in, IC PMID:9023104
- VPS53: located in, HDA PMID:26928762
- CDC65: located in, IDA PMID:15706032
- YNCP0004C: located in, IC PMID:9023104
- FUM1: is active in, RCA | located in, IDA PMID:11585823; IDA PMID:20231875
- BET4: located in, HDA PMID:26928762
- BRE5: is active in, IBA | located in, IDA PMID:25704822; HDA PMID:26928762
- VPS24: located in, HDA PMID:26928762
- RPE1: is active in, IBA; RCA | located in, TAS PMID:11298766
- TSC11: located in, HDA PMID:26928762
- COG2 (Golgi transport complex subunit COG2): located in, HDA PMID:26928762
- YNCO0013C: located in, IC PMID:9023104
- YNCG0004W: located in, IC PMID:9023104
- IPI1: located in, IDA PMID:22932476
- YNCK0016W: located in, IC PMID:9023104
- NCS6: located in, IDA PMID:18664566
- TAE1: located in, IDA PMID:20481588
- YPP1: located in, IDA PMID:17576801; HDA PMID:26928762
- YNCI0002W: located in, IC PMID:9023104
- NCS2: is active in, IBA | located in, IDA PMID:18664566
- SUP3: located in, IC PMID:9023104
- DSS4: is active in, IBA | located in, HDA PMID:26928762; IDA PMID:9218467
- RHB1: located in, HDA PMID:26928762
- RXT2: is active in, IBA | located in, IDA PMID:22932476
- YNG2: located in, IDA PMID:22932476
- ATG21: located in, IDA PMID:11852075
- RPP1: located in, IDA PMID:22932476
- RIX1 (Rix1p): located in, IDA PMID:22932476
- YNCO0004C: located in, IC PMID:9023104
- CUP1-1: located in, HDA PMID:26928762; IDA PMID:3308865
- HBS1: located in, HDA PMID:26928762
- APD1: located in, IDA PMID:30879301
- YNCE0026W: located in, IC PMID:9023104
- PEX39: is active in, IDA PMID:40739340 | located in, IEA
- FRA1: located in, IDA PMID:18281282
- RIO1: is active in, IBA | located in, IDA PMID:30011030
- YNCM0022C: located in, IC PMID:9023104
- FAR8: located in, HDA PMID:26928762
- SSK2: located in, IDA PMID:12181352
- YNCD0031C: located in, IC PMID:9023104
- PCK1: is active in, RCA | located in, IDA PMID:196563
- ADK1: is active in, RCA | located in, IDA PMID:12045196; IDA PMID:2850178; IEA
- YNCL0038W: located in, IC PMID:9023104
- GRH1: located in, HDA PMID:26928762
- NOC4: located in, IDA PMID:22932476
- YNCB0007W: located in, IC PMID:9023104
- RMD5: located in, IDA PMID:12686616
- YNCO0011W: located in, IC PMID:9023104
- POL31: located in, IDA PMID:22932476
- COX19: located in, IDA PMID:12171940; IEA
- YNCD0015C: located in, IC PMID:9023104
- YNCL0002C (tRNA-Ser): located in, IC PMID:9023104
- YNCO0002W: located in, IC PMID:9023104
- LST4 (Lst4p): located in, HDA PMID:26928762
- YNCI0010C: located in, IC PMID:9023104
- MTD1: is active in, IBA; RCA | located in, IDA PMID:8608153
- LST8 (TOR complex subunit LST8): located in, HDA PMID:26928762
- LCB5: is active in, RCA | located in, HDA PMID:26928762
- THI4: is active in, RCA | located in, IDA PMID:15544818; IDA PMID:16850348; IEA
- YNCM0029C: located in, IC PMID:9023104
- YNCG0011W: located in, IC PMID:9023104
- RHO3: is active in, IBA | located in, IDA PMID:10207081
- SWI3: located in, IDA PMID:22932476
- APL2: located in, HDA PMID:26928762
- YBR137W: located in, NAS PMID:20850366
- SPO73: located in, IDA PMID:15590821
- FKH2: located in, IDA PMID:22932476; IEA
- GLN4: is active in, IBA | located in, IDA PMID:15706032
- ROG3: is active in, IBA | located in, HDA PMID:26928762
- SUP17: located in, IC PMID:9023104
- OSH7: is active in, IBA | located in, HDA PMID:26928762
- UBP3 (mRNA-binding ubiquitin-specific protease UBP3): is active in, IBA | located in, IDA PMID:25704822; HDA PMID:26928762
- ECM34: located in, HDA PMID:26928762
- YNCC0005W: located in, IC PMID:9023104
- LEU2: is active in, IBA; RCA | located in, IDA PMID:4355481
- YNCP0020W: located in, IC PMID:9023104
- YNCH0009C (tRNA-Phe): located in, IC PMID:9023104
- HUL5: is active in, IDA PMID:21983566; IMP PMID:25344756 | located in, IEA
- ARL1: located in, IDA PMID:15975906; HDA PMID:26928762
- DRN1: located in, IDA PMID:22932476
- ATG4: located in, IDA PMID:11149920
- VPS5 (sorting nexin 1): located in, IDA PMID:9175702
- ARL3 (Arf family GTPase ARL3): located in, HDA PMID:26928762; TAS
- SPP1: located in, IDA PMID:22932476
- EST3 (telomerase subunit EST3): located in, HDA PMID:26928762
- YFL068W: located in, HDA PMID:26928762
- AGX1: is active in, RCA | located in, HDA PMID:26928762
- YNCM0023C: located in, IC PMID:9023104
- VPS1: located in, HDA PMID:26928762
- SDS3: located in, IDA PMID:22932476
- SGT1 (co-chaperone SGT1): is active in, IDA PMID:34192536
- YNCL0033C: located in, IC PMID:9023104
- MKK2: located in, HDA PMID:26928762; IEA
- PDC1: is active in, IBA; RCA | located in, IDA PMID:2665820
- FCP1: located in, IDA PMID:22932476
- BNI1: is active in, IDA (existence starts and ends during response to pheromone triggering conjugation with cellular fusion) PMID:38656798
- ADE16: is active in, IBA; RCA | located in, IDA PMID:10877846; IEA
- TIP1: located in, HDA PMID:26928762
- UFD1: located in, HDA PMID:26928762; TAS
- TOS6: located in, HDA PMID:26928762
- TEF1: is active in, HDA PMID:26928762 | located in, HDA PMID:26928762
- SEC7: located in, IDA PMID:1986005
- YNCE0009C: located in, IDA PMID:8915539
- YCR024C-B: is active in, IDA PMID:40704575
- AAT2: is active in, IBA; RCA | located in, IDA PMID:9288922
- IMH1: located in, IDA PMID:9880327
- LUC7: located in, IDA PMID:22932476
- PNG1 (peptide-N4-(N-acetyl-beta-glucosaminyl)asparagine amidase): located in, IDA PMID:10831608; IDA PMID:15910746
- YNCG0037W: located in, IC PMID:9023104
- SUF3: located in, IC PMID:9023104
- ATG45: is active in, IDA (existence overlaps cellular response to nitrogen starvation) PMID:38832010 | located in, IEA
- SNF12: located in, IDA PMID:22932476
- ARG1: is active in, IBA; RCA | located in, IDA PMID:205532
- EMT2: located in, IC PMID:9023104
- YPT6: located in, IDA PMID:24924636; IEA
- GCD11: located in, HDA PMID:26928762; TAS; IEA
- YNCG0002C: located in, IC PMID:9023104
- YNCC0010C: located in, IDA PMID:15706032
- SWC5: located in, IDA PMID:22932476
- FBA1: is active in, IBA; RCA | located in, IDA PMID:16806052
- MON1: located in, IDA PMID:12387888
- BOL2: is active in, IBA | located in, IDA PMID:18281282
- ART5: is active in, IBA | located in, HDA PMID:26928762
- SMY2: is active in, IBA | located in, HDA PMID:26928762
- PSY3: located in, HDA PMID:26928762
- GDH2: is active in, IDA PMID:6343120; RCA
- YNCM0021C: located in, IC PMID:9023104
- HEM12: is active in, IDA PMID:2180703; IBA; RCA
- VPS45: located in, IDA PMID:9624182
- YNCB0016W: located in, IC PMID:9023104
- YNCD0020W: located in, IC PMID:9023104
- COG7: located in, HDA PMID:26928762
- YNCP0010W: located in, IDA PMID:8915539
- TOF1: located in, IDA PMID:22932476
- ACH1: located in, IDA PMID:11746603
- YNCP0001C: located in, IC PMID:9023104
- EFT2: is active in, HDA PMID:26928762; IBA | located in, HDA PMID:26928762; TAS
- TRS31: located in, HDA PMID:26928762
- SIP1: located in, IDA PMID:14966266
- NPR1: located in, HDA PMID:26928762
- YNCJ0012W: located in, IC PMID:9023104
- YNCG0046W: located in, IC PMID:9023104
- FAS2: is active in, RCA | located in, HDA PMID:26928762; IDA PMID:6025308
- RPL23B: located in, IDA PMID:22932476; TAS
- TMA20: is active in, IBA | located in, IDA PMID:23613772
- COG5: located in, HDA PMID:26928762
- YCR043C: located in, HDA PMID:26928762
- YNCD0013C: located in, IC PMID:9023104
- GLY1: is active in, IBA; RCA | located in, IDA PMID:12676688
- SUF5: located in, IC PMID:9023104
- CDC48: is active in, IBA | located in, IDA PMID:15910746; HDA PMID:26928762; TAS; IEA
- TPK2: is active in, IBA | located in, IDA PMID:22932476
- YNCG0038C: located in, IC PMID:9023104
- YDL022C-A: located in, HDA PMID:26928762
- RPC17: located in, IDA PMID:22932476
- YNCG0041W: located in, IDA PMID:8915539
- SPS22: located in, HDA PMID:26928762
- SES1: is active in, IBA | located in, ISS; IEA
- YCL002C (uncharacterized protein): located in, HDA PMID:26928762
- YNCG0028W: located in, IC PMID:9023104
- SSA1: is active in, IBA | located in, HDA PMID:26928762
- YNCN0009W: located in, IC PMID:9023104
- ARF2: located in, HDA PMID:26928762
- HIR2: located in, IDA PMID:22932476
- EMT1: located in, IC PMID:9023104
- TAH18: is active in, IBA | located in, IDA PMID:19194512; TAS; IEA
- UBP15: is active in, IBA | located in, IDA PMID:21665945; IEA
- MKT1: located in, IDA PMID:15082763; IEA
- GAL10: is active in, IBA; RCA | located in, IDA PMID:14764091
- RAD4: located in, IDA PMID:19889839
- IRR1: located in, IDA (existence overlaps cellular response to hypoxia) PMID:22932476
- CAJ1: is active in, IBA | located in, IDA PMID:32777224; IEA
- SUP53: located in, IC PMID:9023104
- AVO2: located in, HDA PMID:26928762
- SUP7: located in, IC PMID:9023104
- DAL7: is active in, RCA | located in, HDA PMID:26928762
- MSL5: located in, IDA PMID:22932476; IEA
- YNCK0019W: located in, IC PMID:9023104
- MRX18: located in, HDA PMID:26928762
- YNCE0023W (tRNA-Val): located in, IC PMID:9023104
- DDR48: located in, HDA PMID:26928762
- RTC1: located in, HDA PMID:26928762
- PHO81: located in, HDA PMID:26928762
- KAP95: located in, IDA PMID:7622450
- YNCB0005C: located in, IC PMID:9023104
- SMN1: is active in, IBA; RCA | located in, IDA PMID:11935221
- YIR020C: is active in, IDA PMID:40704575
- GPD2: is active in, IBA; RCA | located in, TAS PMID:10781551; IEA
- IES1: located in, IDA PMID:22932476
- YNCN0020C: located in, IC PMID:9023104
- YNCD0023C: located in, IC PMID:9023104
- SPP381: located in, IDA PMID:22932476
- STM1: is active in, IDA PMID:40315826
- GCD6: located in, HDA PMID:26928762; IEA
- YNCN0008C (tRNA-Asp): located in, IC PMID:9023104
- YNCG0017W: located in, IC PMID:9023104
- GCN1: is active in, IBA | located in, IDA PMID:9234705; TAS
- SUP19: located in, IC PMID:9023104
- TRT2: located in, IC PMID:9023104
- YNCE0004C: located in, IC PMID:9023104
- SRO7: located in, IDA PMID:10402465; HDA PMID:26928762
- YNCO0018W: located in, IC PMID:9023104
- YNCE0016C: located in, IC PMID:9023104
- CTM1: is active in, IBA | located in, IDA PMID:10791961; IEA
- VPS52: located in, HDA PMID:26928762
- SSL2: located in, IDA PMID:22932476
- YNCP0022W: located in, IC PMID:9023104
- CMR2: located in, HDA PMID:26928762
- YNCO0019W: located in, IC PMID:9023104
- SOL2 (Sol2p): is active in, IBA | located in, IDA PMID:15454531
- YNCG0023C (tRNA-Asp): located in, IC PMID:9023104
- LAM1: located in, HDA PMID:26928762
- THI6: is active in, IBA; RCA | located in, IDA PMID:16850348
- BET3: is active in, IBA | located in, HDA PMID:26928762
- MUK1: is active in, IBA | located in, IDA PMID:23612966; HDA PMID:26928762
- TFB5: located in, IDA PMID:22932476
- GRX2: located in, IDA PMID:11958675
- ECM21: is active in, IBA | located in, HDA PMID:26928762
- GPA1: is active in, HDA PMID:26928762 | located in, HDA PMID:26928762
- ATG2: located in, HDA PMID:26928762
- YNCC0014W: located in, IC PMID:9023104
- MIN7: is active in, IDA PMID:40704575
- YNCK0011C: located in, IC PMID:9023104
- SWP82: located in, IDA PMID:22932476
- URM1: located in, IDA PMID:18664566; IEA
- GRX3: is active in, IBA | located in, IDA PMID:18281282
- YNCH0006C: located in, IC PMID:9023104
- YNCP0016W: located in, IC PMID:9023104
- YNCG0003C: located in, IC PMID:9023104
- YNCM0035C: located in, IC PMID:9023104
- PHO2: located in, IDA PMID:22932476
- YNCM0019W: located in, IC PMID:9023104
- YNCD0004W: located in, IC PMID:9023104
- YNCM0018C: located in, IC PMID:9023104
- HSP150: located in, HDA PMID:26928762
- KTI11: is active in, IDA PMID:34154323; IBA
- ADD66: is active in, IBA | located in, IDA PMID:17634286
- SUP61: located in, IC PMID:9023104
- YNCD0017W: located in, IC PMID:9023104
- RAI1: is active in, IBA | located in, IDA PMID:22932476
- GET4: is active in, IBA | located in, NAS PMID:20850366
- ILS1: located in, IDA PMID:7619074
- SUP51: located in, IC PMID:9023104
- YNCD0012W: located in, IC PMID:9023104
- NAS2: is active in, IBA | located in, IDA PMID:19446323
- AQY2: located in, HDA PMID:26928762
- STP22: located in, HDA PMID:26928762
- YJL068C: is active in, IBA; RCA | located in, IDA PMID:10427036
- CSE2: located in, IDA PMID:22932476
- VPS34: is active in, RCA | located in, HDA PMID:26928762
- YNCD0022C: located in, IC PMID:9023104
- PAH1: is active in, RCA | located in, IDA PMID:16467296; HDA PMID:26928762
- YNCN0015W: located in, IC PMID:9023104
- YNCB0002W: located in, IC PMID:9023104
- ZUO1: is active in, IBA | located in, IDA PMID:23036859
- EMT4: located in, IC PMID:9023104
- ENT4: located in, HDA PMID:26928762
- RNY1: located in, IDA PMID:19332891; HDA PMID:26928762
- NMD3: located in, IDA PMID:10022925
- VPS25: located in, HDA PMID:26928762
- BET2: located in, HDA PMID:26928762
- YNCE0022C: located in, IDA PMID:8915539
- RIA1: is active in, IBA | located in, HDA PMID:26928762
- YNCF0005C: located in, IC PMID:9023104
- YNCP0017C: located in, IC PMID:9023104
- EMT3 (tRNA-Met): located in, IC PMID:9023104
- CUP1-2: located in, HDA PMID:26928762; IDA PMID:3308865
- POP6: located in, IDA PMID:22932476
- SUF6: located in, IC PMID:9023104
- YNCI0008C: located in, IC PMID:9023104
- FKH1: located in, IDA PMID:22932476; IEA
- SEC2: located in, IDA PMID:12045183
- SCY1: located in, HDA PMID:26928762
- YKL069W: is active in, IBA | located in, HDA PMID:26928762
- GSP1: located in, HDA PMID:26928762
- YNCJ0001C: located in, IC PMID:9023104
- FBP1: is active in, IBA; RCA | located in, IDA PMID:12686616; IDA PMID:196563
- ATG18: located in, IDA PMID:11707261
- RNA14 (cleavage polyadenylation factor subunit RNA14): located in, IDA PMID:22932476
- CAC2: located in, IDA PMID:22932476
- YNCB0011C: located in, IC PMID:9023104
- DOP1: located in, HDA PMID:26928762
- ATG31: located in, HDA PMID:26928762
- ARO10: is active in, IBA; RCA | located in, HDA PMID:26928762
- FAS1: is active in, RCA | located in, IDA PMID:6025308
- PTI1: located in, IDA PMID:22932476
- MSN4: located in, IDA PMID:12732613; IDA PMID:9472026
- TCA17: located in, HDA PMID:26928762
- BCL1: located in, IDA PMID:22932476
- YNCO0012C: located in, IC PMID:9023104
- TDH2: is active in, IBA; RCA | located in, IDA PMID:11158358; HDA PMID:26928762; IEA
- COG4: located in, HDA PMID:26928762
- GCN5: located in, IDA PMID:22932476
- PDR16: located in, HDA PMID:26928762
- LSG1: is active in, IBA | located in, HDA PMID:26928762
- PCF11: located in, IDA PMID:22932476
- MCM1: located in, IDA PMID:22932476
- SNF4 (AMP-activated serine/threonine-protein kinase regulatory subunit SNF4): located in, HDA PMID:26928762
- RVS167: located in, HDA PMID:26928762
- YNCD0028W: located in, IC PMID:9023104
- SDS24: located in, HDA PMID:26928762
- MEH1: located in, HDA PMID:26928762
- MSB3: located in, IDA PMID:22593206
- CAR1: is active in, IBA; RCA | located in, IDA PMID:205532
- RAP1: located in, IDA PMID:22932476
- IDP2: is active in, RCA | located in, IDA PMID:15001388; IDA PMID:19854152
- YNCE0014W: located in, IDA PMID:15706032
- VPS33: located in, IDA PMID:9624182
- SUP11: located in, IC PMID:9023104
- YNCG0025C (tRNA-Ser): located in, IC PMID:9023104
- GBP2: located in, IDA PMID:22932476
- YTH1: located in, IDA PMID:22932476
- MDH2: is active in, IBA; RCA | located in, IDA PMID:1986231
- UBC1: located in, HDA PMID:26928762
- YNCG0039W: located in, IC PMID:9023104
- PYC2: is active in, IBA; RCA | located in, IDA PMID:196563; IDA PMID:2665820
- YIL134C-A: is active in, IDA PMID:40704575
- YNCN0007W: located in, IC PMID:9023104
- SUF17: located in, IC PMID:9023104
- SMD1: located in, IDA PMID:22932476
- HSX1: located in, IC PMID:9023104
- ATG13: is active in, IBA | located in, HDA PMID:26928762
- RPN14: located in, IDA PMID:19446323
- ADR1: located in, HDA PMID:26928762
- CAR2: is active in, RCA | located in, IDA PMID:205532
- YNCF0004C: located in, IC PMID:9023104
- MTC7: is active in, IDA PMID:40704575
- YNCP0024C: located in, IC PMID:9023104
- RIO2: is active in, IBA | located in, IDA PMID:12612080
- HSP12: is active in, IEP PMID:20797624; IBA | located in, IDA PMID:20797624
- NEL1: located in, IDA PMID:24947508
- PEX6: is active in, IBA | located in, IDA PMID:12808025; TAS; IEA
- PEX19: located in, HDA PMID:26928762; IDA PMID:9418908; IEA
- YNCK0006C: located in, IC PMID:9023104
- TRM82: is active in, IBA | located in, IDA PMID:22932476
- TAF1: located in, IDA PMID:22932476
- YRB2: located in, IDA PMID:22932476
- NAR1: located in, IDA PMID:15103330; TAS
- YNCP0011C: located in, IC PMID:9023104
- BNR1: is active in, IDA (existence starts and ends during response to pheromone triggering conjugation with cellular fusion) PMID:38656798

GO term: cytosol
The part of the cytoplasm that does not contain organelles but which does contain other particulate matter, such as protein complexes.
Identifier: GO:0005829
Parent terms: is a cellular anatomical structure; part of cytoplasm
Child terms with annotated genes: phosphopyruvate hydratase complex (5); chaperonin-containing T-complex (8); 6-phosphofructokinase complex (2); ribonucleoside-diphosphate reductase complex (4); 3-isopropylmalate dehydratase complex (1); cytosolic ribosome (175); Yae1-Lto1 complex (2); ER membrane insertion complex (6); Las1 complex (4); geranylgeranyltransferase-III complex (2); sulfurtransferase complex (4)
